Compounds and their targets, DGIdb
Organism: Homo sapiens

Pyrrolo[2,3-d]pyrimidine derivative 33: BTK (TTD)
BTK INHIBITOR: BTK (TTD)
AC0058TA: BTK (TTD)
BTK INHIBITOR TL-895: BTK (TTD)
BGB-3112: BTK (TTD)
Pyrrolo[2,3-d]pyrimidine derivative 12: BTK (TTD)
Pyrrolo[2,3-d]pyrimidine derivative 14: BTK (TTD)
Pyrrolo[2,3-d]pyrimidine derivative 15: BTK (TTD)
Pyrrolo[2,3-d]pyrimidine derivative 20: BTK (TTD)
Pyrrolo[2,3-d]pyrimidine derivative 27: BTK (TTD)
EDRALBRUTINIB: BTK (inhibitor; ChEMBL)
MSC-2364447: BTK (inhibitor; ChEMBL)
SPEBRUTINIB BESYLATE: BTK (inhibitor; ChEMBL)
ACALABRUTINIB MALEATE: BTK (inhibitor; ChEMBL)
ABIVERTINIB MALEATE: BTK (inhibitor; ChEMBL); EGFR (inhibitor; ChEMBL)
BRANEBRUTINIB: BTK (inhibitor; ChEMBL, GuideToPharmacology)
ELSUBRUTINIB: BTK (inhibitor; ChEMBL, GuideToPharmacology)
ORELABRUTINIB: BTK (inhibitor; ChEMBL, GuideToPharmacology)
POSELTINIB: BTK (inhibitor; ChEMBL, GuideToPharmacology); JAK3 (inhibitor; GuideToPharmacology)
PIRTOBRUTINIB: BTK (inhibitor; ChEMBL, GuideToPharmacology, PharmGKB); TP53 (JAX-CKB, PharmGKB); IGH (PharmGKB)
TIRABRUTINIB: BTK (inhibitor; ChEMBL, GuideToPharmacology, TTD)
EVOBRUTINIB: BTK (inhibitor; ChEMBL, GuideToPharmacology, TTD)
RILZABRUTINIB: BTK (inhibitor; ChEMBL, GuideToPharmacology, TTD)
VECABRUTINIB: BTK (inhibitor; ChEMBL, GuideToPharmacology, TTD)
FENEBRUTINIB: BTK (inhibitor; ChEMBL, GuideToPharmacology, TTD)
BMS-986142: BTK (inhibitor; ChEMBL, GuideToPharmacology, TTD)
TOLEBRUTINIB: BTK (inhibitor; ChEMBL, GuideToPharmacology, TTD)
ZANUBRUTINIB: BTK (inhibitor; ChEMBL, GuideToPharmacology, TTD); MYD88 (PharmGKB); TP53 (JAX-CKB, PharmGKB)
ATUZABRUTINIB: BTK (inhibitor; GuideToPharmacology)
CGI1746: BTK (inhibitor; GuideToPharmacology)
CINSEBRUTINIB: BTK (inhibitor; GuideToPharmacology)
CNX-774: BTK (inhibitor; GuideToPharmacology)
EXAMPLE A225 [WO2012170976A2]: BTK (inhibitor; GuideToPharmacology)
CHMFL-BTK-11: BTK (inhibitor; GuideToPharmacology)
DD-03-171: BTK (inhibitor; GuideToPharmacology)
SOFNOBRUTINIB: BTK (inhibitor; GuideToPharmacology)
BTK INHIBITOR 16 [PMID: 30122225]: BTK (inhibitor; GuideToPharmacology)
COMPOUND 4G [PMID: 30893553]: BTK (inhibitor; GuideToPharmacology)
MILREBRUTINIB: BTK (inhibitor; GuideToPharmacology)
GDC-0834: BTK (inhibitor; GuideToPharmacology)
